16449976-SuppTable1
Homo sapiens, Harmonizome dataset GeneSigDB Published Gene Signatures

Study: PMID:16449976
Link: http://genesigdb.org/genesigdb/signaturedetail.jsp?signatureId=16449976-SuppTable1
Set type: PubMedID
Association: gene-PubMedID associations by PubMedID of publication reporting gene signature
Measurement: association by data aggregation

Genes (73):
- KDELR2 (KDEL endoplasmic reticulum protein retention receptor 2)
- EMP2 (epithelial membrane protein 2)
- FABP1 (fatty acid binding protein 1)
- AQP3 (aquaporin 3 (Gill blood group))
- ITGA3 (integrin subunit alpha 3)
- TCN2 (transcobalamin 2)
- MSLN (mesothelin)
- DMWD (DM1 locus, WD repeat containing)
- POLD4 (DNA polymerase delta 4, accessory subunit)
- AKR1C3 (aldo-keto reductase family 1 member C3)
- DSG1 (desmoglein 1)
- KLK6 (kallikrein related peptidase 6)
- PRCP (prolylcarboxypeptidase)
- ALDOB (aldolase, fructose-bisphosphate B)
- ATP2A3 (ATPase sarcoplasmic/endoplasmic reticulum Ca2+ transporting 3)
- ARF5 (ARF GTPase 5)
- CHGA (chromogranin A)
- FCGBP (Fc gamma binding protein)
- ISG20 (interferon stimulated exonuclease gene 20)
- ITPK1 (inositol-tetrakisphosphate 1-kinase)
- GPNMB (glycoprotein nmb)
- MUC5B (mucin 5B, oligomeric mucus/gel-forming)
- SERPINB1 (serpin family B member 1)
- SLC12A2 (solute carrier family 12 member 2)
- JUP (junction plakoglobin)
- KLF5 (KLF transcription factor 5)
- FMO5 (flavin containing dimethylaniline monoxygenase 5)
- IGLL1 (immunoglobulin lambda like polypeptide 1)
- LGALS9 (galectin 9)
- SPRR3 (small proline rich protein 3)
- ABHD2 (abhydrolase domain containing 2, acylglycerol lipase)
- ACADS (acyl-CoA dehydrogenase short chain)
- KLK7 (kallikrein related peptidase 7)
- CA2 (carbonic anhydrase 2)
- CCL14 (C-C motif chemokine ligand 14)
- CDC42BPA (CDC42 binding protein kinase alpha)
- GPA33 (glycoprotein A33)
- PLP2 (proteolipid protein 2)
- WNT4 (Wnt family member 4)
- REG1A (regenerating family member 1 alpha)
- PXN (paxillin)
- ACTR3 (actin related protein 3)
- PFN1 (profilin 1)
- CCL15 (C-C motif chemokine ligand 15)
- VIPR1 (vasoactive intestinal peptide receptor 1)
- NFE2L2 (NFE2 like bZIP transcription factor 2)
- LTA4H (leukotriene A4 hydrolase)
- DAZ4 (deleted in azoospermia 4)
- CTSB (cathepsin B)
- HSD17B2 (hydroxysteroid 17-beta dehydrogenase 2)
- GLRX (glutaredoxin)
- CLU (clusterin)
- PRSS22 (serine protease 22)
- TMSB4X (thymosin beta 4 X-linked)
- RGS2 (regulator of G protein signaling 2)
- PCSK7 (proprotein convertase subtilisin/kexin type 7)
- PGA5 (pepsinogen A5)
- FMO2 (flavin containing dimethylaniline monoxygenase 2)
- ITGB4 (integrin subunit beta 4)
- FUCA1 (alpha-L-fucosidase 1)
- NR2F2 (nuclear receptor subfamily 2 group F member 2)
- FGFR3 (fibroblast growth factor receptor 3)
- OVOL1 (ovo like transcriptional repressor 1)
- GSTA4 (glutathione S-transferase alpha 4)
- CUL3 (cullin 3)
- S100P (S100 calcium binding protein P)
- ALDH9A1 (aldehyde dehydrogenase 9 family member A1)
- S100A8 (S100 calcium binding protein A8)
- TM4SF4 (transmembrane 4 L six family member 4)
- RALB (RAS like proto-oncogene B)
- LYN (LYN proto-oncogene, Src family tyrosine kinase)
- STK24 (serine/threonine kinase 24)
- COL6A1 (collagen type VI alpha 1 chain)
